Set: LP1 HAEMATOPOIETIC AND LYMPHOID TISSUE
Species: Homo sapiens
Database: Enrichr library Cancer Cell Line Encyclopedia
Set type: genes highly expressed in a cancer cell line relative to other lines
Resource: https://portals.broadinstitute.org/ccle/home

Genes (333):
ABCD2, ADAR, ADPGK, AGK, AKAP3, ALDH1L2, AMPD1, ANKMY1, ANKRD37, ANO5, APOBEC4, ARNT, ASB16, ATF6B, ATXN2L, BCL2, BMF, BMP8A, BMP8B, C11orf71, C17orf67, C1orf21, C21orf91-OT1, C6orf52, CALML4,
CAMK2A, CAMKK2, CASP10, CBX3P2, CBX4, CBY2, CCDC110, CCDC32, CCR10, CD28, CDC73, CDNF, CDYL, CELF6, CFAP69, CFAP70, CFLAR, CHST12, CLEC1A, CLEC7A, CLECL1, CLN6, CNDP2, COL24A1, COMMD3,
CORO7, CPEB3, CRADD, CREBRF, CRTC2, CSN2, CTSO, CXXC4, CYP2E1, CYTH1, DCAF8, DENND4B, DNAAF1, DNAH1, DNAH2, DNAJB9, DNAJC30, DUSP22, DUSP26, DUSP28, DYNLRB2, DYRK1A, EDEM3, EDNRB, EFCAB6,
EIF2AK3, ELAC1, ERCC4, ERN1, ERP44, EXOC2, FAM149A, FAM30A, FAM66C, FBH1, FBXL9P, FBXO40, FICD, FLJ31104, FMNL1, FMO4, FTCDNL1, GAB1, GAS2, GDF9, GIMAP1, GNG7, GOLGA6L2, GPR63, GPRC5D,
GUCY1A1, GUSBP11, H4C8, HAX1, HBD, HBS1L, HCG11, HCG26, HERPUD1, HEXA-AS1, HGF, HLA-DQB2, HLCS, HPS1, HS1BP3, HS3ST4, HTR2C, HVCN1, IDNK, IGF1, IGFLR1, IGHV4-31, IGLL3P, IGLV2-14, IL10RA,
IL6R, INO80D, INTS12, IRF4, ITGA8, ITGB7, ITM2A, JCHAIN, KATNAL2, KCNA3, KIF21B, KLF8, KRTAP11-1, LAX1, LHFPL4, LIMD1, LIME1, LINC-PINT, LINC00612, LINC00921, LINC01023, LINC01590, LINC02909, LOC100128909, LOC100130357,
LOC100130581, LOC100130992, LOC100131096, LOC100131733, LOC100147773, LOC100289361, LOC100505606, LOC100505783, LOC100505930, LOC100505946, LOC100506059, LOC100506190, LOC100506476, LOC100506546, LOC100506659, LOC100507025, LOC100507186, LOC100507291, LOC100507297, LOC100507311, LOC100507321, LOC100507360, LOC100507468, LOC100507564, LOC100507652,
LOC100507670, LOC100652838, LOC100652972, LOC255512, LOC283693, LOC284749, LOC285548, LOC286184, LOC387895, LOC390940, LOC400236, LOC401317, LOC401321, LOC440173, LOC643529, LOC644794, LOC646762, LOC653739, LOC727869, LOC728723, LOC728743, LRP2BP, LRRC4C, LTA, MED9,
MEF2C, MEIG1, METTL18, METTL25B, MRPS14, MST1, MTHFSD, MYL5, MYOM2, MZB1, NAP1L2, NDNF, NEURL2, NFE2L1, NFKBIL1, NHEJ1, NRG2, NUDT17, NUDT18, NUDT9P1, NXPH1, OGFOD2, P2RX7, PABPC4, PAOX,
PAQR6, PATL2, PBXIP1, PEX11B, PEX16, PGGHG, PHYKPL, PIGM, PIM2, PLAAT2, PLEKHH3, PMVK, POU2AF1, POU6F1, PPARGC1A, PPM1M, PPOX, PPP1R2, PRDM1, PRDM10-DT, PRMT2IP, PTK2B, RAB33A, RAB36, RAD21-AS1,
RALYL, RASD1, RASGRP3, RCAN2, RELN, RENBP, RETREG3, RGS1, RNF103, RNF148, RNF19A, RNF32, RNF32-DT, RNPEPL1, RORA, RPRD2, RXFP3, SCAMP3, SCNN1B, SEL1L, SELPLG, SERF2, SESN2, SF3B2, SGSH,
SH2B2, SIRT3, SLAMF7, SLC24A1, SLC25A45, SLC6A9, SLC9B1, SMCR8, SND1, SNX18, SNX32, SPSB3, SRBD1, SRGAP2, SRPK2, SSR2, SSTR3, ST3GAL6, ST7-AS1, STAT2, STBD1, SUPT3H, SWT1, SYCE3, TAFAZZIN,
TCN2, TERT, TEX22, TIMD4, TMC8, TMEM140, TMEM169, TMEM175, TNFRSF13B, TNFRSF17, TP53INP1, TRMT10A, TRPM8, TSC22D3, TSEN15, TTLL1, TUBG2, TXNDC11, UBE2QL1, UNC13C, VXN, WBP2NL, WDPCP, WDR17, WDR45,
WHAMM, ZBP1, ZBTB22, ZNF205-AS1, ZNF275, ZNF391, ZNF394, ZNF862
